Gene list: Renal Sodium Ion Transport (GO:0003096)
Species: Homo sapiens
Database: Enrichr library GO Biological Process 2026
Set type: genes annotated to a Gene Ontology biological process
Resource: http://www.geneontology.org/

Genes (9):
CLCNKB, KLHL3, MAGED2, OXSR1, SGK1, SLC12A3, STK39, WNK3, WNK4
